Disease: congenital myopathy 20
Species: Rattus norvegicus
Database: Alliance of Genome Resources disease annotations
Description: A congenital myopathy that has material basis in homozygous or compound heterozygous mutation in the RYR3 gene on chromosome 15q13 and that shows wide phenotypic variability. Some patients present in early childhood with proximal muscle weakness affecting the lower and upper limbs resulting in difficulties running and climbing, whereas others present soon after birth with congenital limb or distal contractures.
Identifier: DOID:0081352
Synonyms: CMYO20; CMYP20
Parent terms: is a autosomal recessive disease; is a congenital myopathy
Evidence codes: IEA electronic annotation

Associated genes (1):
- Ryr3 (ryanodine receptor 3): implicated via orthology, IEA based on RYR3 (Hsa)
